GO term: DNA replication, removal of RNA primer
Species: Mus musculus
Database: Gene Ontology annotations
Description: Removal of the Okazaki RNA primer from the lagging strand of replicating DNA, by a combination of the actions of DNA polymerase, DNA helicase and an endonuclease.
Identifier: GO:0043137
Synonyms: Okazaki initiator RNA removal
Parent terms: is a RNA catabolic process; part of DNA replication
Aspect: biological process
Evidence codes: IBA biological aspect of ancestor; IEA electronic annotation; ISO sequence orthology; ISS sequence or structural similarity

Genes annotated directly (3):
- Dna2 (DNA replication helicase/nuclease 2): involved in, ISS; IEA; ISO
- Fen1 (flap structure specific endonuclease 1): involved in, IEA; ISO
- Rnaseh1 (ribonuclease H1): involved in, IBA
